hsa-miR-491-5p
Homo sapiens, Harmonizome dataset TargetScan Predicted Nonconserved microRNA Targets

Link: http://www.targetscan.org/cgi-bin/targetscan/vert_70/targetscan.cgi?mirg=hsa-miR-491-5p
Set type: microRNA
Association: target gene-microRNA associations predicted using nonconserved miRNA seed sequences
Measurement: association by computational motif search

Genes (680):
NCOA7 TXNL4B CLEC17A CSNK1A1L TDP2 RNF2 POGLUT1 SERPINB7 IQCK ZDHHC3 OPTC MRAP KCNJ8 ARHGAP33 RPAIN TXNRD1 LSM11 SEC22A MDK CD177 WDR55 GYPE TNFSF10 ATN1 JMJD8
SCYL3 PEX5L MTSS1 CLLU1 IL18BP TMEM69 COL4A3 TOMM22 TMED4 KRTAP2-3 MRPS11 FAM218A NAPRT IGF2 KDM5B PCSK5 TM4SF1 OSBP2 LYNX1 LY9 MAPKAP1 HCFC1R1 DDN SRPRA PSMD1
ARL17A ARL17B ERF FLT3 FXN GDF10 MAP3K11 PDYN SF3A1 AMBN ADNP2 SIRPB1 ZBTB10 SH3PXD2B FBXO9 PLEKHB1 PKD1L2 LUZP4 KYAT1 COPZ1 TMEM43 MAGOHB SEC24A EXOC8 ZNF155
INPP5F RGMB GGA3 TAF5L SKA2 GSDMB SMARCC2 MRPS35 SLC38A1 S1PR3 VSIG1 SORD SLC25A32 SRPRB FLJ44635 TTC38 PDIA6 AKR7L RAD50 ATP5MC3 AKT1S1 GALNT17 ZFHX2 SPON1 KLHL40
FEM1A TMEM50A NEFL C19orf84 PPP1R2 WDFY4 MSN AGO1 CRX TMEM218 TMEM53 TM9SF3 RIOX2 TULP3 CHRM5 CHAF1A ANAPC13 BMP1 ZFP36L1 EFCAB5 ZNF551 TMX2 TRPC6 ANKRD17 AUNIP
SRPK1 HSPB6 C1QTNF6 SPRR4 CHST14 TAF10 DOLK PARVA CNNM3 SEC61A1 ASB6 RPS11 LAMB4 CRISPLD2 GPR146 TPRG1L IST1 CFAP210 VDAC3 AP3D1 PPAT PDK4 EPHB3 S1PR4 CABIN1
M1AP ZNF575 CPT1B TSR3 CNN2 CA11 MPL VPS28 SMLR1 NUP188 GCK IPPK PAQR6 CHRNB2 GLDN TJAP1 PLXNA2 FGFR4 RNF144A GAL3ST3 SAMD13 SUPT5H GALNT16 ARL4D PATE4
SHC1 WDR38 KDM3B PDE6A PGCKA1 BEND3 SIAH3 MIDEAS CARINH MMRN2 SESN2 OLFML3 QSOX2 SORCS3 TMEM176B IFNAR2 EXOC7 KALRN DNMT3B FGD1 PCYOX1 TNFRSF10C CLDND1 ELMOD3 CHID1
SP2 RAD9A CRTAP FUNDC2 CHAD EXD2 KBTBD11 SH2D4A NAT16 ASB1 ZNF341 PDXK PIP4P1 AK4 ETV3 JRK VSX2 LYPLA2 IDH3A GPR179 CUX1 SLC16A9 KHK RAVER1 FGF8
TGFA GJB3 LCN2 GGA1 INPP5K RELB TERT JADE1 SLCO1A2 KLHDC8A NFE2L1 VPS18 ST7 LPIN2 GNB3 PRCD DCAKD GUCD1 PLEKHH2 FOXP3 AGPAT1 UNC5A SPNS3 UBTD2 RNF141
HS1BP3 CNEP1R1 PFKFB2 ARID1A PODNL1 SNX33 SV2A ADGRG1 AGAP2 NUFIP1 TGIF2 UNC93B1 TMEM169 CP SLCO2A1 CELF3 CLIP2 CPNE7 ARHGAP42 KLHL30 SLC22A12 SPATA6 CCNQ CYB5R3 TBC1D13
SLC25A47 LAD1 SLC39A8 FEV CD82 MXD3 EMILIN3 PRKAA2 TBC1D28 SEL1L2 DUOX2 ASIC1 IDI2 CTRB1 RFWD3 TLN1 CRYAB AKNA CDK10 FPGT-TNNI3K RNF39 NR0B2 TTC3 EFS CACNA1D
HMX1 PPP3R2 DHFR CACNA1C ICA1 TRAFD1 SPTB TTPAL ADGRB1 BRSK2 TTC39C TCP10L2 GPR37L1 HLA-C BEAN1 EXTL3 AGRN PRKACA RND2 GATAD2B PCSK6 SLC38A2 SAMD4B PHC1 MYLK4
ALDH3A2 FZD9 TTC16 PFN1 ERMAP HELZ2 CRELD1 TNNI3K CORIN P2RX3 OGG1 DIRAS1 CDS2 NUCB1 IFT140 GTF2H5 POGK SFTPB ABCA13 NUSAP1 TSPAN9 SERINC2 RNASE13 DPH5 GREB1
MAP3K19 TBC1D2 RAF1 CCR9 DEUP1 CASD1 FAABTP NMT1 SIN3A IFITM2 GFUS CD79B EHD2 FAM157A FAM157B CAVIN1 TMEM141 TBR1 RABL2A RABL2B HM13 FOXP4 LHFPL6 BRD4 DDX19A
TPCN2 KRABD5 MMP17 RSU1 TBC1D5 LINC01587 BAGE2 RS1 CEP170B KCNJ5-AS1 TSHR BAGE3 ETV6 FXR1 CNGB3 ZNF516 PRR11 COPA IL4R SPR DNAH5 PROK1 PPIE NECTIN1 ZNF276
SYNPO2L CLXN RUNDC3B INSM2 TTLL12 KCNS1 IGFBP4 LRP4 LRRC20 HCCS ARL13B FHL3 FAM43B PPT1 EIF1AD TBC1D22B PHOSPHO1 GDF2 NADK2 SLC6A7 GPX1 ULK2 CLASP1 ST8SIA6 HAO1
KCNIP2 GIMAP6 UTP25 PNPLA5 ADD1 PRELID3A MIDN SLC2A1 DNAAF19 SPOP PYGM UBAP2 NFIC GNL3L GNPDA1 EFNB3 STK40 RIT1 ITGAX DNAJC16 CSRP1 ERGIC1 RAB11B TMEM250 ESS2
PATL1 SLC25A23 TPGS1 CDHR1 CDCA4 IRF4 LYRM4 SUSD6 ELN SIPA1L3 GPR82 RUSC1 RNF170 ADGRD1 DPYSL4 FBXL16 LIPT2 MRAP2 NAPEPLD ZNF609 TMEM217 ADRB3 RGS5 BCL2L15 ZMYM4
RAD1 STX1A TKT FAM234A MPC1 GATA4 HBEGF OTP PPP1R10 TMLHE PPP1R18 EVC DGAT1 SAE1 FKBP7 SEPTIN10 ERVV-1 KCNAB1 SP110 DEPDC5 SLC35A4 C6orf15 SNX21 GSPT2 AR
LZIC TRANK1 TMED7-TICAM2 ZCCHC24 SIDT2 CREG1 IK BCL2L1 ARMS2 KCNA6 ABCF1 LYPD6B KRT5 IMP3 GPLD1 HEATR1 MTAP KCNE1 MBD3L2 MBD3L3 MBD3L4 WDTC1 IQCE MCCC2 KIF21B
KIAA0319 KCNJ9 ARHGAP29 MBD3L5 TRARG1 METTL16 MCM2 ABCD4 MLKL TICAM2 ARRB2 IL2RG CYGB ILRUN PSMB2 BAGE4 MOB3B HNRNPUL1 CPTP CENPL OXSR1 ABCB9 ZNF519 PRKAR1B CYP4F3
SLC8A3 F2R MPV17 LPIN3 ARFGEF3 DTWD1 PGAP3 IL1R1 GNE ZNF605 ARHGAP23 EVI5 DNAJA3 GNGT2 TUBB WEE2 DEDD PLIN4 BAGE5 EHD3 LRTOMT RUNDC1 KCNC4 SLC6A2 LOC100132146
CIDEB ULK3 INO80B PRR23A NR3C2 CBLN3 PLA2G2D SLC6A4 SMDT1 JPH3 IGFL3 RAPGEF3 ALDH1B1 URB1 DOCK3 PARVG STAC2 MMP9 MADD GARS1 GOPC SRF NFASC PPP1R3B CCDC172
ELAC1 GPR35 ZNF829 SLC34A2 VPS13B IGSF11 SERPINA10 TRPM7 C22orf46P JOSD2 XDH GOSR2 PAPPA2 LTBP1 ZEB1 ATP2B3 RPA1 ALDH18A1 NFKBID TMEM151A TADA2B KNTC1 HHLA2 PRKCI RICTOR
MAT2A SLC50A1 TTC31 ASB11 PPP1R9B FCAR ZNF587B CAPN15 JTB SLC5A9 MFN1 COG5 CDK9 GALC MOSMO ASCL2 PDE6H GJB2 ABCE1 ANKRD52 SLC45A2 KCNJ1 SNX9 ZNF517 PRIMA1
FAM222A FBXO33 MPRIP NOTCH3 HS3ST4 KDM4B KCND3 EFHD1 GNPAT ATF5 C12orf71 SENP2 ARSI UGT3A1 MTHFSD FAM149A CEND1 SEMA6A MRPL22 ABCG2 SLC29A4 GLG1 EPAS1 SLC46A1 DNALI1
B3GNT3 EIF5AL1 ANKRD13C-DT USP47 LIG3
